Organism: Mus musculus
Source: miEAA, GO Annotations indirect mature

microRNAs (4):
- mmu-miR-150-5p
- mmu-miR-155-5p
- mmu-miR-26a-5p
- mmu-miR-490-5p

microRNA set: positive regulation of testosterone secretion (GO:2000845)
